mmu-miR-547-3p
Mus musculus, Enrichr library miRTarBase 2017

Set type: experimentally supported targets of a microRNA
Resource: http://mirtarbase.mbc.nctu.edu.tw/

Genes (13):
Alpk3, E2f5, Fam161b, Hoxb1, Hycc2, Ifitm10, KIAA0355, Lrrc58, Nfic, Plekhm3, Slc1a3, Zfp42, Zmat3
